Unchar-6 iModulon
Pseudomonas syringae pv. tomato DC3000, iModulonDB, dataset modulome

Function: uncharacterized
Category: Uncharacterized
Method: independent component analysis of an RNA expression compendium
Expression variance explained: 0.63%

Member genes:
- PSPTO_0253: (2Fe-2S)-binding protein [Energy production and conversion]
- PSPTO_0326: PaaI family thioesterase [Secondary metabolites biosynthesis, transport, and catabolism]
- PSPTO_0403: hypothetical protein
- PSPTO_0447: hypothetical protein
- ribD (PSPTO_0690): bifunctional diaminohydroxyphosphoribosylaminopyrimidine deaminase/5-amino-6-(5-phosphoribosylamino)uracil reductase RibD [Coenzyme transport and metabolism]
- PSPTO_0790: ATP-binding cassette domain-containing protein [Inorganic ion transport and metabolism]
- PSPTO_0991: hypothetical protein [Function unknown]
- pgl (PSPTO_1301): 6-phosphogluconolactonase [Carbohydrate transport and metabolism]
- PSPTO_RS29875: GNAT family N-acetyltransferase
- wrbA (PSPTO_1686): NAD(P)H:quinone oxidoreductase [Function unknown]
- PSPTO_1701: DUF2066 domain-containing protein [Function unknown]
- cobT (PSPTO_1715): nicotinate-nucleotide--dimethylbenzimidazole phosphoribosyltransferase [Nucleotide transport and metabolism]
- PSPTO_1722: hypothetical protein
- PSPTO_1797: ABC transporter ATP-binding protein [Inorganic ion transport and metabolism]
- PSPTO_1806: response regulator transcription factor [Transcription]
- PSPTO_1894: response regulator [Signal transduction mechanisms]
- PSPTO_RS10075: hypothetical protein
- PSPTO_1989: DUF2802 domain-containing protein [Function unknown]
- imuA (PSPTO_2793): translesion DNA synthesis-associated protein ImuA [Function unknown]
- PSPTO_2794: DNA polymerase Y family protein [Replication, recombination and repair]
- PSPTO_3133: methyltransferase domain-containing protein [Translation, ribosomal structure and biogenesis]
- PSPTO_3308: general secretion pathway protein GspN
- PSPTO_3406: hypothetical protein
- PSPTO_RS18060: hypothetical protein
- PSPTO_3539: polysaccharide biosynthesis C-terminal domain-containing protein [Function unknown]
- glcG (PSPTO_3558): heme-binding protein [Function unknown]
- PSPTO_3626: lipoprotein
- ccmB (PSPTO_3634): heme exporter protein CcmB [Intracellular trafficking, secretion, and vesicular transport]
- PSPTO_3887: hypothetical protein
- PSPTO_3945: hypothetical protein
- PSPTO_RS21330: DUF1534 domain-containing protein
- PSPTO_4126: hypothetical protein
- iciA (PSPTO_4361): LysR family transcriptional regulator ArgP [Transcription]
- cfa7 (PSPTO_4687): type I polyketide synthase [Secondary metabolites biosynthesis, transport, and catabolism]
- PSPTO_RS24400: IS5/IS1182 family transposase [Replication, recombination and repair]
- cobH (PSPTO_4876): precorrin-8X methylmutase [Carbohydrate transport and metabolism]
- cobL (PSPTO_4878): bifunctional cobalt-precorrin-7 (C(5))-methyltransferase/cobalt-precorrin-6B (C(15))-methyltransferase [Coenzyme transport and metabolism]
- ureB (PSPTO_4894): urease subunit beta [Amino acid transport and metabolism]
- PSPTO_4912: HupE/UreJ family protein [Post-translational modification, protein turnover,and chaperones]
- PSPTO_4947: bifunctional ADP-dependent NAD(P)H-hydrate dehydratase/NAD(P)H-hydrate epimerase [Coenzyme transport and metabolism]
- PSPTO_4980: FAD-dependent oxidoreductase [Amino acid transport and metabolism]
- PSPTO_5041: dihydroorotase [Nucleotide transport and metabolism]
- PSPTO_RS26080: DUF1534 domain-containing protein
